GO term: stalled ribosome sensor activity
Species: Dictyostelium discoideum
Database: Gene Ontology annotations
Description: A molecule that recognizes stalled ribosomes and initiates a signaling response.
Identifier: GO:0170011
Parent terms: is a molecular sensor activity
Aspect: molecular function
Evidence codes: IBA biological aspect of ancestor

Genes annotated directly (1):
- pelo (eukaryotic release factor 1 family protein): enables, IBA
